# hemoglobin complex

Organism: Canis lupus familiaris
Source: Gene Ontology annotations
Aspect: cellular component
Evidence codes: IBA biological aspect of ancestor; IEA electronic annotation

An iron-containing, oxygen carrying complex. In vertebrates it is made up of two pairs of associated globin polypeptide chains, each chain carrying a noncovalently bound heme prosthetic group.

Genes annotated directly (2):
- A0A8I3P9J1: part of, IBA
- HBQ1 (hemoglobin subunit theta 1): part of, IEA

Genes annotated directly: part of, IEA; IBA (6):
LOC100855634, LOC609402, HBA, HBB, LOC485255, HBM

Identifier: GO:0005833
Synonyms: haemoglobin complex
Parent terms: is a protein-containing complex; part of cytosol
